Organism: Homo sapiens
Source: ChEA3 tissue library, ovary
Content: genes co-expressed with the factor in samples of this tissue

Co-expressed genes (300):
VENTXP7, SMCO4, PRB1, GTF2IP14, KRTAP6-3, CTB-152G17.5, RP11-566K19.5, ANK1, GPR21, TSKS, NOS2P2, DLL1, KRI1, EPS15P1, LLNLR-271C9.1, OR52E7P, AL008723.1, MED15P5, MED15P8, PRPF19P1, KRTAP20-4, SNX18P4, RP11-498M14.1, LEF1, MAGEA10,
FAM90A6P, GALNT16, FGFR3, IRS4, TP53AIP1, ARHGAP1, RARRES2P6, MAF, IZUMO1, YTHDF2P1, CA15P2, RP13-619I2.2, RNF169, NAA11, GNPATP, SOHLH1, SDR42E1, RNF123, RP11-793I11.1, HPCA, NFE2L3P1, NXPH4, RP11-874G11.1, AL358852.1, STK36,
COTL1P2, AC006466.5, RAPSN, CD247, AC129492.1, DRC5, KB-1183D5.16, RP11-385M4.2, MPC1L, LSM3P5, RP11-434C1.4, USF1P1, LDOC1, FIMP1, TIAM2, ZKSCAN7P1, RPS19P6, ANKRD24, CD2, VCX, IGLV2-33, HASPIN, CTD-3107M8.2, LL22NC03-22A12.12, IGLV2-18,
RP13-279N23.2, BRWD3, FIS1, OR7E39P, GAPDHS, IGBP1P1, CMTM1, RP3-461F17.2, PPARD, HNRNPA1P76, TRBV5-8, AC006499.2, RPL29P11, IL17REL, CLEC4GP1, TMEM161BP1, WIPF1, CCDC9, MUC20, ADRB3, SF3A1, VN1R53P, ASAH2B, CBLN3, PRICKLE4,
CT45A7, SH3BP1, ABHD17AP5, RP11-323A7.1, RP11-357G3.1, KCNJ4, NARF, CTC-459F4.7, SAMD11P1, RPL23AP35, TRAV3, IGLV10-67, PARP12, PGAM1P7, PPIE, CTD-2342I9.1, PTGDR, MARK2P15, PMPCAP1, C1DP3, RP11-106M3.2, ST6GAL2, AL137860.1, RP11-750I4.2, RP11-301G21.1,
HERC2P3, OR52B3P, CREB3L3, KRTAP10-8, TRABD2B, RP11-571F15.3, SLC35B4, PAGE4, OR4A12P, TBCC, RP11-72K17.1, MED28P3, PRSS3P1, RP11-336N8.1, MAFB, TRBV18, RP11-1006G14.3, DNAAF19, ARHGAP42P1, MICAL2, ENPP7P14, RP1-203P18.1, OR2R1P, CYGB, OR51A10P,
OR13K1P, ANP32AP1, RITA1, L3MBTL4, LRRN3, RP1-102E24.6, DSCAM, ANKRD20A18P, RP11-345K9.3, PCDHGA5, AC092718.1, TSPAN14, HECA, CGNL1, DHFR2, RP11-498E11.2, KIF6, KRT8P46, AKR1D1P1, CETP, IGLV10-54, PLVAP, C1QTNF9, IGHV3-22, RP11-622A1.1,
ZC3H7B, CHMP1B, C20orf144, IKBKGP1, FOXB2, RP11-45P22.2, USP17L1, GOLGA6L7, FAM151A, SF1, ONECUT1, AKAP13, IGFBPL1, E2F6P2, RPL12P1, KCTD13, PNLDC1, DHODH, CHURC1-FNTB, RASL12, RP11-342M3.2, MRC1, RBPMSLP, CD99L2, FGD2,
F8A2, DPYSL5, CEACAM1, ACTG1P11, ACTG1P2, AC023908.1, ANOS1, RGS18, RP4-631H13.5, LASP1NB, SPOPL, NCKAP5L, RP3-466I7.1, C6orf132, WAS, AMN, CTD-2616J11.11, RP11-1267H10.3, TRBV20-1, DEF6, RPL37P23, GNAZ, RWDD2A, GPLD1, ZNF384,
GSG1L, DNAJC22, OR8B1P, CRYBG2, HAAO, IGLVI-70, ENKD1, IGLV4-60, CLDN19, ADAT2, RP11-399F4.1, NAALADL1, TPI1P1, SNX19P3, PSKH1, FBXW8, SF3A3P2, SEPTIN3, ASIP, AC025335.1, CERCAM, MAP1LC3C, DND1P1, KLF2P1, AC233755.1,
ESX1, RP4-796I17.5, MRPL53, GBP5, JAZF1, KRT74, YY1P1, CTC-756D1.1, RPL23AP14, APBA1, TDRD10, STPG3, SLC35E1P1, EIF4E2P1, OR52P1, SERTM2, HRK, RCBTB1, OR2A42, SULT1A2, ALG1L10P, APLNR, FAM86GP, SLC16A13, AMER1,
ORMDL3, KMT5AP1, PROZ, OR7E158P, GLRX, RP11-478H16.1, SSPOP, F7, ZNF334, ZNF385A, BEND2, ZNF76, RP11-534I8.1, AC208162.1, AC225828.1, AC254847.1, PIF1, YY1, AC236040.1, KBTBD13, FAM50B, HLA-K, GPN3P1, PPIAP25, RP11-220H4.2

Transcription factor: ESR2 (estrogen receptor 2)
